Organism: Homo sapiens
Source: ChEA3 tissue library, liver
Content: genes co-expressed with the factor in samples of this tissue

Co-expressed genes (300):
ZNF625 ZNF461 ZNF419 ZNF626 PHTF1 HSPA4 ZNF197 ZNF426 ZZZ3 SCAF8 ZNF737 WDR11 ZNF35 ZNF221 ZFP82 ZNF431 ZNF551 AP3B1 ZNF714 SMARCA5 DPY19L3 ZNF772 ZNF518B LEMD3 ZNF234
ZNF841 ZSCAN12 LATS1 ZNF286A HACE1 SANBR ZNF708 RABGAP1 ZNF260 ZNF43 MYO9A ZNF45 TSLIG2 BLTP1 PLEKHA8 WDFY3 ZNF329 G3BP2 ZNF439 USP25 HYCC1 USP33 STRN ZDBF2 ZNF440
RC3H2 APAF1 ATAD2B CSDE1 DDHD2 ZBTB34 BRWD3 FAM13B RSPRY1 PTK2 UBXN7 ZNF154 UBA6 QSER1 ZNF852 PTBP2 LTN1 CTD-2245F17.3 ZNF567 KDM5B SMARCAD1 MIER3 SMAD2 DDX6 RPGRIP1L
ZSCAN29 ZNF549 ZNF780A ZNF347 CHM E2F5 USP47 ZNF227 FER FOCAD USP34 ZNF69 DNAJB14 PIK3C3 ZNF765 DLG1 NSD3 PACRGL ZNF229 ZMYM4 CTD-2369P2.10 WDFY1 SCYL2 KLHL7 IGF2BP3
BRWD1 ZNF569 CCDC141 ZNF540 TTC21B LCOR ZNF200 RBAK CDKL5 CEP170P1 ZNF283 ZNF548 ANKRD50 MATR3 MICAL2 ZNF813 ACAP2 PWWP2A SNAPC3 VPS13A ZNF445 ZNF28 ZNF607 SPICE1 RP11-255H23.2
TRAPPC11 NSD1 MBD5 PKN2 CHD9 RPS6KB1 NBEA ZNF525 ARFGEF1 CCDC138 PIKFYVE SOS1 ANKRD17 USP45 ZNF223 ZNF2 CTDSPL2 SENP5 ZNF225 TENT2 ZNF621 ZNF253 SECISBP2L ZNF250 BIRC6
FKTN ZNF738 SEMA3D KIDINS220 LNPEP MIB1 ZNF615 ZNF417 SPAST DNAJC24 LRIG2 RASA1 DCP2 WDR47 ZNF614 ZNF793 HERC4 MED13L MAP9 COPS2 NRAS ZNF235 ZNF559 TLK2 DCAF16
LRCH3 ZFP28 REST ZNF430 ZNF776 SLC15A2 ZNF561 PPWD1 KLHL27 EXOC6B PLAG1 NEMP2 ERCC6L2 MTF2 MAP4K5 LRBA ZNF597 NEDD1 ZNF396 GDAP2 TTC3 RIC1 BBS9 ZDHHC21 MAPKAPK5
CSNK1G3 DNAJC10 CEP97 FUBP1 ZNF510 ZFX CTPS2 DDX52 ZNF829 ZNF844 ZNF8 RALGAPB MFAP3 NAA25 TRIP12 SBNO1 ZNF543 NAA15 TNPO1 KLHL18 ZNF101 ZNF792 C18orf54 ZNF486 ZNF93
MAGI3 ZNF711 ATF7IP ZBTB11 ZNF677 ZNF432 ZNF264 ADAM17 HEATR5B RP11-382A20.3 DHX57 FAM199X MAML3 TUT4 ZNF91 MINDY2 ZNF418 ZNF730 ARID2 HAUS3 ZNF678 KLHL9 ZNF555 CEP295 ZNF146
SENP7 CDK6 UTRN SASS6 ZFR MTA3 AVL9 STAG1 KRABD2 WTIP MAP4K3 EIF4G3 CEP135 UBR5 TNKS2 RNF38 SPAG9 VPS8 ZNF100 R3HDM1 TSPYL3 RUFY2 ZNF808 EDRF1 RNF111
ZNF724 RELCH EMSY ACVR2B HOOK3 ZNF14 EXOC5 ZNF470 SIKE1 BMPR1A RFX3 MRE11 SGTB CEP290 AMD1 EMC1 PIGCP1 ZSCAN23 BBS7 MAP3K4 ZNF254 USP53 ZSCAN30 GPATCH2L USP37

Transcription factor: ZFP30 (ZFP30 zinc finger protein)
